death-inducing signaling complex assembly (GO:0071550)
Homo sapiens, miEAA, GO Annotations indirect mature

microRNAs (6):
- hsa-miR-128-3p
- hsa-miR-155-5p
- hsa-miR-15b-5p
- hsa-miR-1-3p
- hsa-miR-146a-5p
- hsa-miR-7-5p
